positive regulation of macrophage colony-stimulating factor signaling pathway (GO:1902228)
Mus musculus, miEAA, GO Annotations indirect mature

microRNAs (9):
mmu-miR-30e-5p, mmu-miR-30a-5p, mmu-miR-30d-5p, mmu-miR-3108-5p, mmu-miR-30b-5p, mmu-miR-30c-5p, mmu-miR-384-5p, mmu-miR-504-5p, mmu-miR-129-5p
